microRNA set: olfactory learning (GO:0008355)
Species: Homo sapiens
Database: miEAA, GO Annotations indirect mature

microRNAs (4):
- hsa-miR-124-3p
- hsa-miR-1296-5p
- hsa-miR-877-5p
- hsa-miR-1301-3p
